Gene set: diffuse pulmonary fibrosis
Species: Homo sapiens
Database: Harmonizome dataset DISEASES Text-mining Gene-Disease Association Evidence Scores
Set type: disease
Association: gene-disease associations from automated text-mining of biomedical literature
Measurement: association by text-mining

Genes (12):
HPS1, ABCA3, GRP, SFTPC, SERPINH1, SMAD2, VIP, MRAP, CHGA, TAC1, TIMP1, ENO2
